decreased level of histone gene mRNA during vegetative growth
Schizosaccharomyces pombe, PomBase single-locus phenotype annotations

A cell phenotype observed in the vegetative growth phase of the life cycle in which the amount of one or more histone RNAs measured in a cell is lower than normal (i.e. lower than observed in wild-type cells). Histone RNAs are transcribed from genes encoding histones.

Identifier: FYPO:0004906
Synonyms: decreased level of histone gene RNA during vegetative growth; decreased level of histone gene transcripts during vegetative growth; reduced level of histone gene mRNA during vegetative growth
Parent terms: is a decreased RNA level during vegetative growth
Child terms with annotated genes: decreased level of histone gene mRNA during mitotic S phase (1)

Genes whose perturbation gives this phenotype (2):
- teb1 (Myb family telomere binding protein): teb1-1 (amino_acid_mutation, Not assayed or wild type, transcript expression level) PMID:23314747
- ams2 (GATA-type transcription factor Ams2): ams2delta (deletion, transcript expression level) PMID:27901072
